Organism: Homo sapiens
Source: Probes & Drugs

Targets (8):
- HTR2C (5-hydroxytryptamine receptor 2C): cellular pActivity 6.7
- HTR1A (5-hydroxytryptamine receptor 1A): cellular pActivity 5.73
- HTR1E (5-hydroxytryptamine receptor 1E): cellular pActivity 6.1
- HTR2A (5-hydroxytryptamine receptor 2A): cellular pActivity 6.76
- HTR1D (5-hydroxytryptamine receptor 1D): cellular pActivity 6.2
- HTR6 (5-hydroxytryptamine receptor 6): cellular pActivity 6.38
- HTR7 (5-hydroxytryptamine receptor 7): cellular pActivity 6.73
- HTR2B (5-hydroxytryptamine receptor 2B): cellular pActivity 7.01

Compound: PD133266
